Organism: Homo sapiens
Source: Probes & Drugs

Targets (7):
- UL48: cellular pActivity 5.3
- MAPT (microtubule associated protein tau): biochemical pActivity 4.55
- PKM (pyruvate kinase M1/2): biochemical pActivity 4.45
- KMT2A (lysine methyltransferase 2A): biochemical pActivity 5.1
- MEN1 (menin 1): biochemical pActivity 5.1
- RORC (RAR related orphan receptor C): biochemical pActivity 4.9
- KDM4E (lysine demethylase 4E): biochemical pActivity 5.05

Compound: PD227288
